ClinVar Gene-Phenotype Associations
Organism: Homo sapiens
Source: Harmonizome
SNP-phenotype associations curated by ClinVar users from various sources

Branched-chain ketoacid dehydrogenase kinase deficiency: BCKDK
Bartter syndrome, type 4b: CLCNKA
Ciliary dyskinesia, primary, 16: DNAL1
Parkinson disease, autosomal recessive early-onset, digenic, PINK1/DJ1: PARK7
Dysgnathia complex: PRRX1
Benign familial neonatal seizures 2: KCNQ3
Keutel syndrome: MGP
Dejerine-Sottas syndrome, autosomal dominant: PMP22
Leber congenital amaurosis 9: NMNAT1
Primary pulmonary hypertension 4: KCNK3
Lysinuric protein intolerance: SLC7A7
  Lysinuric protein intolerance (LPI) is a very rare inherited multisystem condition caused by distrubance in amino acid metabolism. (Orphanet Rare Disease Ontology, Orphanet_470)
Glutaric acidemia IIC: ETFDH
3-Oxo-5 alpha-steroid delta 4-dehydrogenase deficiency: SRD5A2
Spondyloenchondrodysplasia with immune dysregulation: ACP5
Rhabdoid tumor predisposition syndrome 1: SMARCB1
Myopathy, distal, 4: FLNC
Li-Fraumeni syndrome 1: TP53
Fibrosis of extraocular muscles, congenital, 3b: KIF21A
Familial X-linked hypophosphatemic vitamin D refractory rickets: PHEX
Phosphoserine aminotransferase deficiency: PSAT1
  A serine deficiency that has_material_basis_in deficiency of phosphoserine aminotransferase and is characterized by low concentartions of serine and flycine in plasma and cerebrospinal fluid. (Human Disease Ontology, DOID_0050723)
Mental retardation, autosomal dominant 19: CTNNB1
Renal tubular acidosis, distal, autosomal dominant: SLC4A1
Congenital short bowel syndrome, X-linked: FLNA
Amish infantile epilepsy syndrome: ST3GAL5
Bowen-Conradi syndrome: EMG1
  OMIM mapping confirmed by DO. [SN]. (Human Disease Ontology, DOID_0050684)
Emery-Dreifuss muscular dystrophy 7, autosomal dominant: TMEM43
Usher syndrome, type 3: CLRN1
Bartter syndrome antenatal type 2: KCNJ1
Urocanate hydratase deficiency: UROC1
Immunodeficiency 28: IFNGR2
